# CAMK2B (calcium/calmodulin dependent protein kinase II beta)

Organism: Homo sapiens
Source: KEA3, Cheng.PPI library
Content: binding partners compiled by Cheng and colleagues

Interacting proteins (13):
ACTN4, CAMK2A, CAMK2D, CAMK2N2, COL4A3, ETS1, GAPDH, GRIN2B, ITPKA, PLCB3, RXRG, SMYD3, THRB
